Organism: Rattus norvegicus
Source: Rat Genome Database disease ontology annotations
Evidence codes: IDA direct assay; IEP expression pattern; IMP mutant phenotype; ISO sequence orthology

Genes annotated directly (274):
- Pon1: treatment, IDA PMID:12897486
- Il4r: IEP PMID:20623539
- Mir411: IEP PMID:29738767
- Ppp1cc: IEP PMID:29033188
- Casp12: IEP PMID:19215662 | treatment, IDA PMID:26884858
- Dcc: IEP PMID:16998900
- Ccl12: IEP PMID:9698165
- Anxa2: IEP PMID:15248295
- Nfkbia: treatment, IEP PMID:21134362
- Hrh3: IDA PMID:16671478
- Il1r1: IEP PMID:16456668
- Bnip3: IEP PMID:23637053
- Akt1: IEP PMID:20678995
- Endog: IEP PMID:16689664
- Ensa: IEP PMID:16344894
- Mfn1: IEP PMID:26981103 | treatment, IEP PMID:26079325
- Cav1: IEP PMID:17275798
- Mmp9: treatment, IEP PMID:25763638
- Anxa1: IEP PMID:15248295 | treatment, ISO PMID:17917587
- Map2: IDA PMID:21704982
- Acan: IEP PMID:14769391
- Anxa5: IEP PMID:15248295
- Ntf3: ISO PMID:16022868
- Irf1: IEP PMID:11723173
- Kdr: IEP PMID:17409380
- Cd274: IEP PMID:29665726
- Ccnd3: IEP PMID:18008145
- Bdnf: IEP PMID:19203225; ISO PMID:16022868 | treatment, IDA PMID:24551172; ISO PMID:22490786
- Trpm4: treatment, IEP PMID:19169264; IEP PMID:25763638
- Gfap: IEP PMID:21250919; ISO PMID:10225952 | treatment, IEP PMID:24968269
- Slit2: IEP PMID:19783284; IEP PMID:27893610
- Tacr1: IMP PMID:18945947
- Id1: IEP PMID:11746449
- Sparc: ISO PMID:17611274
- Serpinc1: treatment, ISO PMID:15792522
- Pten: IEP PMID:28601045
- Vim (vimentin): IEP PMID:21250919; ISO PMID:10225952
- Adcyap1: IDA PMID:15913892; IEP PMID:15698618
- Tert: IEP PMID:23793903; ISO PMID:15798365
- Casp3: IEP PMID:21748659; IMP PMID:18378144; ISO from CTD PMID:14588118 | treatment, IDA PMID:27339639; IEP PMID:27256506
- Mir21: exacerbates, IMP PMID:31102912
- Nox4: IEP PMID:27998200
- Rgma: treatment, IMP PMID:16585268
- Nlk: IEP PMID:24395089
- Bmp2: IDA PMID:23770801
- Ulk1: IEP PMID:25040536
- Dab2: IEP PMID:17317100
- Xbp1: ISO from CTD PMID:29793971
- Cnr1 (cannabinoid receptor 1): IEP PMID:18930143
- Ppargc1a: IDA PMID:22208735
- Ptgs1: IEP PMID:11063829; IMP PMID:17184185
- Rpsa: IEP PMID:19196078
- Tlr1: ISO PMID:21970496 | treatment, ISO PMID:21970496
- Epha3: IEP PMID:16083359
- Il1rn: IDA PMID:16038625; ISO PMID:17964877
- Kdm6b: IEP PMID:22578249
- Crh: IEP PMID:20458328
- Egfr: IEP PMID:21402118; IMP PMID:20869112
- Shh: treatment, IMP PMID:24837681
- Rad21: treatment, IEP PMID:33741460
- Irf5: treatment, IEP PMID:24968269
- Sqstm1: ISO from CTD PMID:29793971
- Casp9: IEP PMID:21748659 | treatment, IDA PMID:27339639
- Atg5: IEP PMID:25040536; ISO from CTD PMID:29793971
- Pdcd1lg2: IEP PMID:29665726
- Nfe2l2: treatment, IDA PMID:24747453
- Ppp1r15a: IEP PMID:17578450; ISO from CTD PMID:29793971
- Apaf1: IEP PMID:21748659
- Cxcl10: IEP PMID:19170890
- Ntf4: IEP PMID:25476166
- Ephb2: IEP PMID:12944508 | ameliorates, IMP PMID:33794069
- Mdm2: IEP PMID:23595775
- Ccnh: IEP PMID:21710280
- Tug1 (taurine up-regulated 1): treatment, IEP PMID:30287503
- Bmp4: IDA PMID:23770801 | treatment, ISO PMID:18803859
- Parp1: IEP PMID:21748659; ISO from CTD PMID:15696051
- Mir494: ameliorates, IDA PMID:28601045
- Slit1: ISO PMID:16262652
- Anp32b: IEP PMID:25034417
- Abcc8: ISO PMID:20410530 | treatment, IEP PMID:25763638; IMP PMID:20410530
- Hif1a: IEP PMID:21092735; ISO from CTD PMID:21092735
- Adipoq: ISO PMID:16213239
- Ghsr: IMP PMID:25261791
- Gdnf (glial cell derived neurotrophic factor): ISO PMID:22342994 | treatment, IEP PMID:36914965; ISO PMID:22490786; ISO PMID:26415641; 1 more
- Kcnk2: treatment, IDA PMID:22425721
- Hgf: IEP PMID:17549731 | treatment, IDA PMID:17549731; ISO PMID:22140459
- Kmo: IEP PMID:26524415
- Map1b: IEP PMID:17880387
- Ankrd1: IEP PMID:17610582
- Casp1: IDA PMID:18367607
- Socs2: IEP PMID:11723173
- Apex1: IEP PMID:18637713
- Atp2a1 (ATPase sarcoplasmic/endoplasmic reticulum Ca2+ transporting 1): IEP PMID:21930674
- C1qb: IEP PMID:16345062
- Cxcl1 (C-X-C motif chemokine ligand 1): IEP PMID:9698165
- Vegfa: IEP PMID:21092735; ISO from CTD PMID:21092735
- Pla2g2a (phospholipase A2 group IIA): IEP PMID:19306380; ISO PMID:21868473
- Cnr2 (cannabinoid receptor 2): IEP PMID:18930143
- Cspg4: IDA PMID:22042562; ISO PMID:19604403; ISO PMID:22243800
- Tp53: IEP PMID:23595775
- Hsp90ab1: IEP PMID:24499940
- Sod1: ISO from CTD PMID:17457363 | treatment, ISO PMID:16689664; ISO PMID:18722523
- Nrg1: ameliorates, IDA PMID:20734425 | exacerbates, ISO PMID:26993800
- Tlr4: severity, ISO PMID:25990044
- Siah1: treatment, IDA PMID:27256506
- Aqp1: IEP PMID:18248364; IEP PMID:21092735; ISO from CTD PMID:21092735
- Ppard (peroxisome proliferator-activated receptor delta): IEP PMID:20058304
- Xylt1: IMP PMID:18765417
- Mfn2: IEP PMID:26079325 | treatment, IEP PMID:28404953
- Tgfb1: IMP PMID:15145083
- Chl1: IEP PMID:21337374
- Flt1: IEP PMID:17409380
- Atg7: IEP PMID:25040536
- Efnb2: IEP PMID:12944508; IEP PMID:33794069
- Vhl: IDA PMID:20125055
- Mmp2: treatment, IEP PMID:24436993
- Ptprz1: IEP PMID:12895450 | treatment, IDA PMID:15016081; IEP PMID:18065151
- Lep: IEP PMID:19777863
- Mrc1: treatment, IEP PMID:24968269
- Ifnb1: ameliorates, IEP PMID:20109445; ISO PMID:17426631
- Bcan: treatment, IEP PMID:15016081
- Esr1: IEP PMID:25105782
- Brca2: IEP PMID:21748659
- Tnfrsf1a: IEP PMID:16083358
- Il18: IDA PMID:18367607 | treatment, IEP PMID:23140983
- Csf2: treatment, ISO PMID:15658127
- Foxp3: treatment, IEP PMID:30287503
- Cdk19: IEP PMID:18008145
- Thbd: ISO PMID:15307903
- Rbmx (RNA binding motif protein, X-linked): IEP PMID:23180094
- Mpo: IEP PMID:22986158
- Adora1: IDA PMID:20065990; IEP PMID:17853654; IMP PMID:18289533
- Trpa1: IEP PMID:21367919
- Nefl: treatment, IDA PMID:18772508
- Id3: IEP PMID:11746449
- Aqp4: IEP PMID:21092735; ISO PMID:20517941; ISO from CTD PMID:21092735; 1 more
- Hspb1: IEP PMID:12098653 | treatment, IEP PMID:30287503
- Mtor: treatment, IMP PMID:20678995
- Il1b: IDA PMID:23209732; IEP PMID:16038625 | treatment, IEP PMID:29691718
- Capzb (capping actin protein of muscle Z-line subunit beta): IEP PMID:20141154
- Slc7a5: IEP PMID:19388351
- Erbb3: IEP PMID:11797086
- Atf4: ISO from CTD PMID:29793971
- Ryr1: IDA PMID:27998200
- Smurf1: IEP PMID:23595775
- Il10: treatment, IEP PMID:29691718
- Klk6: IEP PMID:16987227
- Epo: treatment, ISO PMID:22196867
- Thbs1: IEP PMID:19719963
- Fas: IDA PMID:17703359; IEP PMID:17518537; IEP PMID:29738767
- Fgf1: IDA PMID:20488178; IDA PMID:8662542; ISO PMID:18482974; 1 more
- Adra1a: IEP PMID:16524515
- Nefh: treatment, IDA PMID:18772508; IEP PMID:32168135
- Myrf: ameliorates, IDA PMID:27370227
- Mif: IEP PMID:15067555
- Ncf2: IEP PMID:14644473
- Becn1: IEP PMID:24559459; ISO PMID:21806471; ISO from CTD PMID:29793971 | treatment, IEP PMID:23852559
- Rara: IEP PMID:16420438
- Vwf: IEP PMID:25771801
- Capn1: treatment, IMP PMID:23102374
- Tgfb2: IMP PMID:15145083
- Fadd: treatment, IEP PMID:23574812
- Ngfr: IEP PMID:11223160 | treatment, IMP PMID:23748892
- Gja1 (gap junction protein, alpha 1): treatment, IEP PMID:24183749; IMP PMID:23403365
- Olig2: treatment, IMP PMID:22173726; ISO PMID:28452182
- Bambi: IEP PMID:28035406
- Ccr2: IEP PMID:18338959
- Hspa5: ISO PMID:21933012
- Slc25a27 (solute carrier family 25, member 27): ISO PMID:18534681
- Adora2a: IEP PMID:17559837
- Cr2: IEP PMID:26502875
- Aif1: IEP PMID:17158026
- Akt1s1: ISO from CTD PMID:17457363
- Rela: IMP PMID:17918744
- P2rx7: ISO from CTD PMID:15258577
- Jak2: treatment, IMP PMID:23274522
- Tnf: IMP PMID:20633123
- Xdh: IEP PMID:1649310
- Slit3: ISO PMID:16262652
- Gper1: IMP PMID:22975889
- Apoe: IEP PMID:30036659; ISO PMID:18581664
- Bcl2: treatment, IEP PMID:27256506
- Tbp: IEP PMID:24710803
- Id2: IEP PMID:11746449
- Ccne1 (cyclin E1): IEP PMID:16759516
- Eif5a: IEP PMID:23238062
- Spp1: ISO PMID:15592854
- Nog: treatment, ISO PMID:18221366
- Cyba: IEP PMID:16345062
- Ntrk3: IEP PMID:18585435
- Adcy3: treatment, IEP PMID:24970286
- F2: IEP PMID:16344894
- Scn3a: IDA PMID:16109750; IDA PMID:16718433
- Sox2: IEP PMID:23169458
- Jun: IDA PMID:21132399
- Fn1: ISO PMID:20347014
- Prkcg: ISO PMID:10501452
- Met (MET proto-oncogene, receptor tyrosine kinase): IEP PMID:17549731
- Ptgs2: IEP PMID:18606213
- Kcnj10: IEP PMID:20375134
- Ambra1: ISO from CTD PMID:29793971
- Got2: IEP PMID:27150525
- Epha4: IEP PMID:17418490; IMP PMID:17970742; ISO PMID:21931787
- Fis1: treatment, IEP PMID:26079325
- Atp2a2: IEP PMID:21930674
- Adarb1: IDA PMID:20456005
- Napepld: IEP PMID:18930143
- Crp: IDA PMID:22404382
- Nos3: IEP PMID:17287083
- Dusp1: IEP PMID:18630599 | treatment, IEP PMID:19383246
- Ccr1: IEP PMID:21332278
- Ager: IEP PMID:20195207
- Gap43: treatment, IEP PMID:24968269
- Nos1: IEP PMID:19291395; IMP PMID:20633123
- Kif3b: IEP PMID:23093447
- Ntrk2: IDA PMID:22027236; IEP PMID:25476166; IMP PMID:20597685
- Ngf (nerve growth factor): IEP PMID:16915089; IMP PMID:12499054
- Ctss: IEP PMID:16344894
- Lrp5: treatment, IEP PMID:24090150
- Gjc2: treatment, IEP PMID:26415641
- Gsta4: IEP PMID:22160604
- Gpx3: IEP PMID:21559420
- Plau: ISO PMID:21573723
- Hmox1: treatment, IEP PMID:23943397
- Il4: IMP PMID:20623539
- Kcnn4: ISO PMID:24606313
- Hmgb1: IEP PMID:20195207
- Atm: IEP PMID:21748659
- Cdkn1b: IDA PMID:18319192
- Fgf2: treatment, IEP PMID:24968269
- Ccl5: ISO PMID:20478301
- Pdcd1: treatment, IEP PMID:29665726
- Pla2g6 (phospholipase A2 group VI): ISO PMID:21868473
- Icam1: treatment, IMP PMID:8627308
- Nqo1: IEP PMID:28881715 | treatment, IEP PMID:24747453
- Grk6: IEP PMID:23359120
- Cdk1: IEP PMID:19672039
- Fkbp1b: IDA PMID:27998200
- Top2a: IEP PMID:40789519
- Robo1: IEP PMID:27893610
- Bax: treatment, IEP PMID:27256506
- Traf7: IEP PMID:30100091
- Nkx6-1: IMP PMID:18687784
- Eno2: IEP PMID:18343116
- Gapdh: treatment, IDA PMID:27256506
- Pde4d: treatment, IEP PMID:24970286
- Foxo3: IEP PMID:22930444
- Rhoa: IEP PMID:27893610
- Pdgfb: ISO PMID:21568693
- Mir214: treatment, IEP PMID:30287503
- Lrp1: treatment, IDA PMID:23867460
- Sigmar1: treatment, IEP PMID:36373991
- Map1lc3a: IEP PMID:23637053; IEP PMID:24559459 | treatment, IEP PMID:23852559
- Tnc: IEP PMID:11085900
- Tlr2: treatment, IEP PMID:24966901
- Map1lc3b: ISO from CTD PMID:29793971
- Nos2: IEP PMID:17287083
- Csf3: treatment, ISO PMID:21953623
- Bnip3l (BCL2 interacting protein 3 like): IEP PMID:23637053
- Map3k5: IEP PMID:10331432
- Cdc42: IEP PMID:15736231
- Il6 (interleukin 6): treatment, IDA PMID:27085942; IEP PMID:29691718
- Nefm: treatment, IDA PMID:18772508
- Cybb: ISO PMID:20679217
- mt-Nd3: IMP PMID:20438613
- Ntrk1: IEP PMID:18585435
- Esr2: IEP PMID:25105782
- Itih4: severity, IEP PMID:21559420
- Plaur: ISO PMID:21573723
- Lum: IEP PMID:18482974
- Epha7: IMP PMID:16983667
- Grn: ISO PMID:19946692
- Ddit3: ISO from CTD PMID:29793971
- Mapt: treatment, IEP PMID:22052241

Further genes annotated to more specific terms (18):
- Adamts13 (ADAM metallopeptidase with thrombospondin type 1 motif, 13)
- Amigo3 (adhesion molecule with Ig like domain 3)
- Ccl2 (C-C motif chemokine ligand 2)
- Cd163 (CD163 molecule)
- Chst14 (carbohydrate sulfotransferase 14)
- Egr1 (early growth response 1)
- Elane (elastase, neutrophil expressed)
- Epor (erythropoietin receptor)
- Faslg (Fas ligand)
- Fgfr2 (fibroblast growth factor receptor 2)
- Hmgcs1 (3-hydroxy-3-methylglutaryl-CoA synthase 1)
- Hspa4 (heat shock protein family A (Hsp70) member 4)
- Itgam (integrin subunit alpha M)
- L1cam (L1 cell adhesion molecule)
- Mir17 (microRNA 17)
- Mt2 (metallothionein 2)
- Plat (plasminogen activator, tissue type)
- Tnfrsf1b (TNF receptor superfamily member 1B)

Disease: Spinal Cord Injuries
Penetrating and non-penetrating injuries to the spinal cord resulting from traumatic external forces (e.g., WOUNDS, GUNSHOT; WHIPLASH INJURIES; etc.).
Identifier: DOID:9000039
Synonyms: Post-Traumatic Myelopathies; Post Traumatic Myelopathy; Spinal Cord Contusion; Spinal Cord Contusions; Spinal Cord Injury; Spinal Cord Laceration
Parent terms: is a spinal cord disease; is a Wounds and Injuries; is a Nervous System Trauma
Child terms with annotated genes: Spinal Cord Compression (26)
